Organism: Homo sapiens
Source: DisGeNET, all sources
Class: Congenital Abnormality

Score 0.3 or more (1):
- POT1 (protection of telomeres 1)

Score 0.1 to 0.3 (40):
ABL1 ALK ATM CCND1 BCL2 BCL6 BCR BRCA1 BRCA2 RUNX1 RUNX1T1 CD6 CD34 CD38 CDKN2A ETV6 FANCB FLT3 GSTM1 GSTT1 H2AX HPRT1 HTC2 IGH KMT2A
MYC MYCN NPM1 ABCB1 TRBV20OR9-2 TP53 XRCC1 XRCC3 ZAP70 HMGA2 IGHV3OR16-7 IGHV3-69-1 IGHV1-12 LOC102723407 LOC102724971

Score below 0.1, mostly text-mined (715):
B2M, ERCC2, KIT, KRAS, DERL1, BIRC3, EPHX1, MECOM, ALB, TNFRSF8, CCR7, CYP2E1, JAK2, MPO, RARA, SLCO6A1, GSTK1, AFP, APC, AR, MS4A1, EWSR1, FANCD2, GSTM2, GSTP1,
MKI67, MTTP, NUP98, PLAG1, TYRO3, XPC, MALT1, TBC1D9, KRT20, MIB1, CD33, CDKN2B, CSF3, CYP1A1, ERBB2, ERCC1, FGFR1, HRAS, MTHFR, MYH11, NCAM1, PAPPA, PLAT, RAD51, SF3B1,
HPGDS, ALL1, NAT2, PARP1, AZF1, BLM, BRAF, CAT, CBFB, CEBPA, CSF3R, EGFR, TLX1, MDM2, NBN, PDGFRA, PIK3CA, PML, PTEN, RB1, RET, SOX9, TP53BP1, XRCC5, NLRP2,
DEL13Q14, H3P10, CD19, CYP2B6, NQO1, ERCC5, FMR1, XRCC6, IL2, LAIR1, LPL, NOTCH1, NRAS, OPRM1, PTCH1, SHH, AURKA, TAL1, WRN, ZMYM2, HRX, TP63, MED12, EDIL3, MRPL28,
SUB1, FOXP1, NXT1, RTEL1, AICDA, NLN, PRAM1, OPN4, ASXL1, LOC390714, LOC105379528, H3P9, NAT1, AKT1, STS, ATR, BCL3, OPN1SW, BMI1, BMP1, RUNX2, CCND2, CDK2, CGA, CGB3,
CHEK1, COX8A, CRP, CRYGD, CTNNB1, DDIT3, DLX5, SARDH, EGF, EPHB2, ERCC4, EVPL, EXT1, F2R, F9, FANCG, GLB1, HMGA1, HOXA9, HOXB@, IFNA2, IL3, IL6, ITGA4, LBR,
LIG4, MECP2, MEIS1, CD99, MLH1, MSH2, MT-CO2, MTR, MYD88, NF2, PBX1, PCNA, PDGFRB, PGD, PIK3CB, PIK3CD, PIK3CG, MAPK1, PSMB6, PTH, PTPN11, RAD51C, REL, S100A11, SHOX,
SLCO2A1, SLPI, SPTBN1, SRC, TBX1, TGFB1, TMPRSS2, TP73, VHL, WNT1, XPA, XRCC4, YY1, YWHAE, KAT6A, NUP214, MLLT10, TCL1A, NCOA3, ARID1A, PDXK, NR1I2, MSC, PDLIM7, EFS,
NCOA2, SDS, TOPBP1, CHEK2, SIRT1, ZFPM2, SS18L1, INTS1, DLL1, CD274, TLX3, REV1, TET2, CHDH, CHD7, BRCA3, ACD, MCPH1, MUS81, MAML2, SYVN1, DERL3, CGB5, CGB8, SLITRK1,
ANIB1, JAZF1, CA13, ABO, ACP1, ACTB, ACVRL1, ALPP, AMBP, ANPEP, ANXA5, ARSD, ATHS, AVP, AVPR2, BCHE, BCL7A, BCS1L, BDNF, PRDM1, BMP4, FOXL2, BTG1, PTTG1IP, CALM1,
CALM2, CALM3, CALR, CASP2, CASP3, CBFA2T3, CBL, CCNE1, CD22, CD40, CD40LG, CD59, CD79B, CDC25A, CDH1, CDK6, CDKN1C, CDKN2C, CDX1, CDX2, CFL1, CFTR, FOXN3, ERCC8, CKS1B,
CLTA, COL1A2, COL11A2, COMT, MAP3K8, CPOX, CREBBP, CSF2, CSH1, CSH2, SLC25A10, CTAA1, CTLA4, CYBB, CYP1B1, CYP2D6, DAP, DAPK1, ACE, DCT, DDB2, DMBT1, DMD, DNMT1, DOCK1,
DRD1, DRD2, ELF5, ELN, EPAS1, EPHA3, EPO, ETS1, ETS2, EXT2, EYA2, EZH2, FANCC, ACSL4, FBN2, FCER2, FCGR2B, FGFR3, FH, FHIT, FOXC1, FOXM1, MLANA, FLT1, AFF2,
FOS, MTOR, NR5A1, FUT4, GABRB3, GATA1, GGT1, GH1, GLI1, GLI2, GLI3, GNAQ, GPR17, GPR35, GSR, GSTA1, MSH6, GYPA, H3-3A, H3-3B, HGF, HOXA1, HOXA4, HOXA5, HOXD@,
HOXD13, HSPA2, HSPA9, DNAJB1, HTR2A, TNC, IBD2, ID3, IDH2, IGF1R, IGF2, IGFBP7, IGHG3, IL1R1, IL5, IL6ST, IL15, IMPA1, INSRR, IRF4, IRS1, ITGA2B, ITGAE, ITGAL, ITGAM,
ANOS1, KDR, KRT5, KRT7, KRT18, STMN1, LDHB, LGALS1, LMNA, LMO2, LNPEP, LSAMP, LYL1, MAD2L1, MDM4, MAP3K3, MEN1, MET, KITLG, MGMT, MIP, MLLT3, NR3C2, MME, MMP9,
MN1, MNDA, MOS, CD200, MPG, MPL, MT-TT, MTX1, MVD, MYL4, NFKB1, GNE, NTHL1, NTRK3, OCA2, OGG1, OPRD1, OTC, PAX2, PAX5, PAX6, PCNT, PCYT1A, PDCD1, PDHA1,
PDPK1, ABCB4, SERPINB6, PIGA, PKM, PKNOX1, PLSCR1, POLB, POLD1, POU3F2, POU4F1, PTPA, PRCP, PRKACA, PRKDC, TAS2R38, PTGS2, PTPRD, RAD9A, RAD51B, RANBP2, RARS1, RENBP, RFX5, BRD2,
ROS1, RPS6KA3, RPS14, RPS18, RPS19, RRAD, RREB1, S100A4, SAI1, SCD, SCT, SRL, SDC1, SDHB, SET, SLC1A1, HLTF, SNAP25, SOAT1, SORD, SOS1, SOX2, SRY, SSX2, SS18,
STC1, SULT1E1, SULT1A2, SYT1, TAT, ZEB1, TERF2, TERT, TFRC, THY1, TLE4, TNF, TNNI3, TPP2, TRP-AGG2-6, TWIST1, TYMS, TYR, U2AF1, UBE2B, UBE2I, UBE2V1, UCN, NR1H2, UROD,
USP1, VEGFA, VIM, VIPR1, NSD2, WT1, XIC, LEPQTL1, MOGS, PAX8, CXCR4, DEK, TFEB, MAFK, SEM1, NR4A3, CCDC6, ADAM12, KMT2D, CLLS2, TAF15, COIL, CDR3, MKKS, PICALM,
BAP1, BRAP, SPOP, ADAM9, TNFRSF10D, PROM1, SGCE, BCL10, USP6, MYOM2, HACD1, AURKB, PTTG1, CRLF1, PIWIL1, KLF4, COX5A, NRXN1, HAND2, TBPL1, EEF1E1, CHD1L, TCL1B, ESPL1, HERPUD1,
KNTC1, HDAC4, PIEZO1, SNAP91, HHLA1, LRPPRC, ZNF197, LHFPL6, ZMPSTE24, CCNO, SMYD5, AKR1A1, MAD2L2, CAP1, CXCL13, SORBS1, DURS1, POLD3, STAG3, CCL27, MTMR11, GADD45G, MLLT11, KCNQ1OT1, COPS5,
LILRB4, TENT4A, CNTRL, ZWINT, CDC42EP1, IL1RAPL1, TREH, RASSF1, ECD, CRIPTOP6, DIS3, SIRT2, SATB2, ZNF629, CRTC1, NCAPH, HEY1, BRD4, SUZ12, KAT6B, SMUG1, RAD54B, POC1A, ATRNL1, SETBP1,
RGS22, SLC17A5, CHORDC1, RNF115, PDLIM3, POLL, IGHV3-52, SETD2, SEC61A1, SMARCAL1, IGK, FOXP3, MBTPS2, ATRAID, PRKAG2, POLK, VCX3A, SCLY, UIMC1, LUC7L3, MAP3K20, NUP54, ETAA1, INO80, UGT1A1,
MBTD1, PGPEP1, LAMTOR1, ZWILCH, PNPO, FANCI, NAT10, SMU1, PBK, ZNF395, KMT2E, ZNF253, ACKR3, RALGAPB, RHOJ, WDR48, TNS3, DCLRE1B, SLC52A2, TBL1XR1, SUV39H2, DNAI4, BAALC, ASRGL1, ZNF436,
EEPD1, CDT1, ARHGAP24, LRMDA, BRIP1, USP42, SLX4, CBX2, UBL7, SHANK3, WDR20, H2AZ2, AZIN2, UCN3, NLRP3, GSTO2, TPH2, TPPP2, UHMK1, DIS3L2, PIWIL4, E2F7, A2ML1, PWAR1, ZNF569,
NKAIN2, ABCA13, ZNF384, MED19, RNASEH1, KCNRG, PGP, RNASEH1P1, LAMA1, ZNF763, GADL1, ZSCAN5B, IRF2BP2, CENPS, PEDS1, PEDS1-UBE2V1, RTL1, BRCA1P1, MIR15A, MIR34A, MIR371A, MIR375, GGTLC5P, OCM, SSX2B,
GGTLC3, GGT2P, GGTLC4P, CD24, KLLN, LINC01672, CENPS-CORT, DEL11P13, COMMD3-BMI1, H3P12, COMETT, CERNA3, LMBR1, FMR1-IT1, MTCO2P12

Disease: Congenital chromosomal disease
UMLS: C0008626
